Retinal damage
Homo sapiens, Enrichr library DisGeNET

Set type: genes associated with a disease
Resource: https://www.disgenet.org

Genes (16):
- ABCA4 (ATP binding cassette subfamily A member 4)
- ABCG2 (ATP binding cassette subfamily G member 2 (JR blood group))
- ATG7 (autophagy related 7)
- BECN1 (beclin 1)
- GABPA (GA binding protein transcription factor subunit alpha)
- GTPBP2 (GTP binding protein 2)
- KMT2A (lysine methyltransferase 2A)
- MDM2 (MDM2 proto-oncogene)
- MMP10 (matrix metallopeptidase 10)
- NFE2L2 (NFE2 like bZIP transcription factor 2)
- PSEN1 (presenilin 1)
- RBP4 (retinol binding protein 4)
- RDH8 (retinol dehydrogenase 8)
- TFE3 (transcription factor binding to IGHM enhancer 3)
- TNF (tumor necrosis factor)
- TXN (thioredoxin)
